catenin complex (GO:0016342)
Caenorhabditis elegans, WormEnrichr library GO Cellular Component GeneRIF

Set type: genes linked to the term through PubMed papers that mention both

Genes (30):
- apr-1 (Adenomatous polyposis coli protein;Adenomatous polyposis coli protein-related protein 1)
- ctn-1 (Alpha-catulin)
- dpy-22 (Mediator of RNA polymerase II transcription subunit 12)
- dsh-2 (DiSHevelled related)
- dyb-1 (Dystrobrevin-1)
- dys-1 (Dystrophin;Dystrophin-1)
- frk-1 (Fer-related kinase 1)
- hmp-1 (Alpha-catenin-like protein hmp-1;Vinculin)
- hmp-2 (Armadillo/beta-catenin-like repeat protein;Beta-catenin-like protein hmp-2)
- hmr-1 (Cadherin-related hmr-1)
- let-19 (Mediator of RNA polymerase II transcription subunit 13)
- lin-18 (Inactive tyrosine-protein kinase RYK)
- lit-1 (Serine/threonine kinase NLK)
- magi-1 (Guanylate kinase;Membrane-associated guanylate kinase, WW and PDZ domain-containing protein 2;PDZ domain-containing protein)
- mib-1 (RING-type domain-containing protein)
- mig-5 (Segment polarity protein dishevelled homolog mig-5)
- mml-1 (BHLH domain-containing protein;Protein WBSCR14 homolog)
- mxl-2 (Max-like protein homolog 2)
- par-5 (14-3-3 domain-containing protein;14-3-3-like protein 1)
- pha-1 (F-box domain-containing protein;FTH domain-containing protein)
- pop-1 (Protein pop-1)
- ral-1 (small monomeric GTPase)
- rap-1 (Ras-related protein Rap-1)
- slo-1 (BK channel;Calcium-activated potassium channel slo-1)
- sys-1 (Beta-catenin homolog sys-1)
- unc-2 (Voltage-dependent calcium channel type A subunit alpha-1)
- unc-94 (Tropomodulin)
- vha-20 (Renin receptor-like C-terminal transmembrane spanning segment domain-containing protein)
- wrm-1 (Armadillo repeat-containing protein wrm-1)
- wve-1 (WH2 domain-containing protein;Wiskott-Aldrich syndrome protein family member)
